Gene list: axis elongation
Species: Danio rerio
Database: FishEnrichr library Phenotype GeneRIF
Set type: genes linked to the term through PubMed papers that mention both

Genes (9):
cdc25b, gdf3, her1, ripply1, setdb2, stat3, wnt5b, wwtr1, yap1
